Relations of Homo sapiens C12orf43 in curated interaction databases, through Pathway Commons

C12orf43 interacts with AKR7L (BioGRID) [PMID 33961781]; ANGPTL4 (BioGRID) [PMID 33961781]; ANOS1 (BioGRID) [PMID 33961781]; ARGLU1 (IntAct) [PMID 30698747]; AURKC (IntAct/BioGRID) [PMID 26186194, 28514442]; BCAR1 (BioGRID) [PMID 33001583]; BRD2 (BioGRID) [PMID 31753913]; CDK11A (BioGRID) [PMID 26186194]; CDK17 (IntAct/BioGRID) [PMID 26186194, 28514442]; CIT (BioGRID) [PMID 31586073]; CSNK1G2 (BioGRID) [PMID 33961781]; CTCFL (BioGRID) [PMID 33961781]; DOT1L (BioGRID) [PMID 35850772]; EIF3E (IntAct/BioGRID) [PMID 26496610]; ESR1 (IntAct/BioGRID) [PMID 31527615]; FAM177A1 (IntAct/BioGRID) [PMID 26186194, 28514442]; FGFBP1 (BioGRID) [PMID 33961781]; FOXA1 (BioGRID) [PMID 27926873]; GNL2 (BioGRID) [PMID 33961781]; H4C1 (BioGRID) [PMID 30804502]; H4C11 (BioGRID) [PMID 30804502]; H4C12 (BioGRID) [PMID 30804502]; H4C13 (BioGRID) [PMID 30804502]; H4C14 (BioGRID) [PMID 30804502]; H4C15 (BioGRID) [PMID 30804502].
C12orf43 interacts with H4C16 (BioGRID) [PMID 30804502]; H4C2 (BioGRID) [PMID 30804502]; H4C3 (BioGRID) [PMID 30804502]; H4C4 (BioGRID) [PMID 30804502]; H4C5 (BioGRID) [PMID 30804502]; H4C6 (BioGRID) [PMID 30804502]; H4C8 (BioGRID) [PMID 30804502]; H4C9 (BioGRID) [PMID 30804502]; HNRNPU (IntAct/BioGRID) [PMID 26496610]; LINC02910 (BioGRID) [PMID 33961781]; MAGEB2 (BioGRID) [PMID 33961781]; MAPRE1 (BioGRID) [PMID 35271311]; MEN1 (BioGRID) [PMID 35850772]; NAT10 (BioGRID) [PMID 33961781]; NOP56 (IntAct/BioGRID) [PMID 26496610, 34079125]; PIP4K2A (IntAct/BioGRID) [PMID 28514442, 33961781]; PIP4K2C (BioGRID) [PMID 33961781]; PLCD4 (BioGRID) [PMID 33961781]; POLR3K (BioGRID) [PMID 33961781]; PRKCSH (BioGRID) [PMID 33961781]; RPL28 (BioGRID) [PMID 33961781]; RPS6 (BioGRID) [PMID 34079125]; SERF2 (BioGRID) [PMID 33961781]; SLC30A6 (IntAct/BioGRID) [PMID 26186194, 28514442]; SLC34A2 (BioGRID) [PMID 33961781].
C12orf43 interacts with SPC25 (IntAct/BioGRID) [PMID 26186194, 28514442]; SPCS1 (BioGRID) [PMID 33961781]; SRP9 (BioGRID) [PMID 35271311]; STAU1 (BioGRID) [PMID 36232890]; TCEAL7 (BioGRID) [PMID 33961781]; TERF1 (IntAct/BioGRID) [PMID 21044950]; XPO1 (BioGRID) [PMID 26673895]; YEATS4 (IntAct/BioGRID) [PMID 26186194, 28514442]; ZRANB1 (BioGRID) [PMID 35944360].